Disease: Ataxia Telangiectasia Like Disorder
Species: Homo sapiens
Database: Rat Genome Database disease ontology annotations
Identifier: DOID:9004583
Synonyms: ATLD
Parent terms: is a ataxia telangiectasia
Child terms with annotated genes: ataxia-telangiectasia-like disorder 1 (1); ataxia-telangiectasia-like disorder 2 (1)
Evidence codes: EXP inferred from experiment; IAGP association of genotype and phenotype

Genes annotated directly (2):
- MRE11 (MRE11 double strand break repair nuclease): EXP from CTD; IAGP from ClinVar PMID:10612394; IAGP from ClinVar PMID:14684699; 15 more
- PCNA (proliferating cell nuclear antigen): EXP from CTD
